# MP_ABNORMAL_GUARD_HAIR_MORPHOLOGY

Organism: Mus musculus
Source: MSigDB 2026.2.Mm, Mammalian Phenotype Ontology

any structural anomaly of the long, straight truncal hairs that contain two air cells in the medulla

Members (17):
Sox2, Eda, Traf6, Fgf20, Egfr, Gsdma3, Nsdhl, Ovol1, Ets2, Tgfa, Krt27, Cux1, Krt25, Dsg4, Edar, Fgf5, Edaradd

Exact source: MP:0000397
